Organism: Saccharomyces cerevisiae
Source: YeastEnrichr library GO Biological Process 2018
Set type: genes annotated to a Gene Ontology biological process

Genes (20):
- ACB1 (long-chain fatty acid transporter ACB1)
- ACC1 (acetyl-CoA carboxylase ACC1)
- ACP1 (acyl carrier protein)
- CEM1 (fatty acid synthase CEM1)
- EEB1 (medium-chain fatty acid ethyl ester synthase/esterase)
- EHT1 (medium-chain fatty acid ethyl ester synthase/esterase)
- ELO1 (fatty acid elongase ELO1)
- ELO2 (fatty acid elongase ELO2)
- ELO3 (fatty acid elongase ELO3)
- ETR1 (enoyl-)
- FAS1 (tetrafunctional fatty acid synthase subunit FAS1)
- FAS2 (trifunctional fatty acid synthase subunit FAS2)
- HFA1 (acetyl-CoA carboxylase HFA1)
- HTD2 (hydroxyacyl-thioester dehydratase HTD2)
- IFA38 (ketoreductase)
- LIP5 (lipoate synthase)
- MGL2 (putative carboxylic ester hydrolase)
- OLE1 (stearoyl-CoA 9-desaturase)
- PHS1 (enoyl-CoA hydratase PHS1)
- TSC13 (trans-2-enoyl-CoA reductase (NADPH) TSC13)

Gene set: fatty acid biosynthetic process (GO:0006633)
